Gene set: cellular response to calcium ion (GO:0071277)
Species: Caenorhabditis elegans
Database: WormEnrichr library GO Biological Process GeneRIF Predicted zscore
Set type: genes predicted for the term from their co-expression with genes already linked to it

Genes (200):
abts-3, aex-3, ags-3, alr-1, apa-2, apt-9, arcp-1, arrd-25, arrd-4, atf-6, attf-4, B0222.1, bath-9, bet-2, bug-1, C05D9.7, C16H3.3, C17H11.1, C34B4.3, C35E7.5, C36B7.6, C52B9.8, ced-11, ceh-20, ceh-6,
cfz-2, cha-1, chd-3, chd-7, chdp-1, che-12, che-7, cht-1, cls-3, cmk-1, cnt-2, coh-1, cpd-2, cpna-5, cst-1, cwn-1, daf-3, dct-1, ddr-2, DH11.5, dmsr-6, dop-5, dpy-21, dpy-22, dpy-23,
dpy-27, droe-4, ebax-1, EEED8.15, elks-1, epg-7, eri-12, exp-2, eya-1, F10E7.9, F20C5.6, F28E10.1, F33G12.6, F46H5.4, F48F7.6, F53B3.5, F53C3.5, F53C3.6, F54G2.1, F57C7.4, F58H1.7, F59C12.3, fbxc-51, fkh-7, flp-15,
flp-9, fmil-1, gei-4, glb-24, glc-3, glr-1, gogo-1, gpa-7, gpr-158, hil-3, his-24, hmg-11, hst-3.2, ida-1, igcm-3, inso-1, inx-2, inx-3, jmjd-3.1, jnk-1, K02F2.5, K09F5.6, kal-1, kcnl-1, kcnl-3,
kpc-1, kvs-2, ldb-1, let-526, lgc-38, lgc-56, lin-59, mab-20, madd-2, mec-4, mec-8, memo-1, mig-10, miz-1, myrf-2, ncam-1, ncx-3, nhr-1, nhr-157, nhr-25, nhr-46, nlp-17, nlp-8, nlr-1, npr-18,
nrx-1, nsy-1, olrn-1, pag-3, pdf-1, pghm-1, pha-4, pkn-1, plx-2, pmk-2, pmk-3, ptl-1, ptp-1, ptp-3, puf-9, pxd-1, R02D5.6, R02F11.2, R13H7.2, rbf-1, rig-1, sax-3, sbt-1, scd-1, sdn-1,
seb-3, ser-2, skr-19, skr-21, sma-9, snet-1, snt-4, somi-1, spc-1, sphr-1, sri-2, srsy-2, sto-1, str-38, sup-37, syd-1, syd-2, syg-1, syg-2, T09B9.3, T24B8.3, tbc-18, tbc-8, tbx-2, trk-1,
twk-17, tyra-3, unc-10, unc-103, unc-18, unc-2, unc-44, unc-5, unc-51, unc-6, unc-73, unc-79, unc-80, unc-84, vab-15, vab-3, W03G11.4, Y39G10AR.11, Y64G10A.7, zag-1, ZC443.4, zig-5, ZK265.7, ZK54.3, ZK673.11
